MP_ABNORMAL_NASOPHARYNX_MORPHOLOGY
Mus musculus, MSigDB 2026.2.Mm, Mammalian Phenotype Ontology

any structural anomaly of the section of the pharynx that lies above the soft palate

Exact source: MP:0002251

Members (7):
- Lmna (lamin A)
- Otx2 (orthodenticle homeobox 2)
- Sfn (stratifin)
- Disp1 (dispatched RND transporter family member 1)
- Sim2 (single-minded family bHLH transcription factor 2)
- Nosip (nitric oxide synthase interacting protein)
- Lamb3 (laminin, beta 3)
